Organism: Saccharomyces cerevisiae S288C
Source: Alliance of Genome Resources disease annotations
Evidence codes: IEA electronic annotation

Associated genes (12):
- PHO8 (alkaline phosphatase PHO8): marker via orthology, IEA based on ALPL (Hsa)
- LRO1 (phospholipid:diacylglycerol acyltransferase): implicated via orthology, IEA based on LCAT (Hsa)
- GCY1 (glycerol 2-dehydrogenase (NADP(+)) GCY1): implicated via orthology, IEA based on AKR1B1 (Hsa)
- YJR096W (aldo-keto reductase superfamily protein): implicated via orthology, IEA based on AKR1B1 (Hsa)
- YPR1 (trifunctional aldehyde reductase/carbonyl reductase (NADPH)/glucose 1-dehydrogenase (NADP(+)) YPR1): implicated via orthology, IEA based on AKR1B1 (Hsa)
- YNK1 (nucleoside diphosphate kinase): marker via orthology, IEA based on NME2 (Hsa)
- CTS2 (putative chitinase): marker via orthology, IEA based on CHI3L1 (Hsa)
- HFD1 (hexadecenal dehydrogenase): implicated via orthology, IEA based on ALDH3A1 (Hsa)
- HSP60 (chaperone ATPase HSP60): implicated via orthology, IEA based on HSPD1 (Hsa)
- ERG10 (acetyl-CoA C-acetyltransferase): marker via orthology, IEA based on ACAT1 (Hsa)
- KEX2 (kexin KEX2): marker via orthology, IEA based on FURIN (Hsa)
- YOL075C (uncharacterized protein): implicated via orthology, IEA based on ABCG8 (Hsa)

Further genes annotated to more specific terms (134):
RAD57 FRE7 TOR2 HMX1 BPT1 NRE1 RAD2 HMG1 HMS1 PTP1 COF1 MDH2 ALT1 TRX1 SBA1 RHO1 FUS3 SOD2 BNI4 VPS1 ALD4 CDC24 SSA3 SFK1 PTP3
ATG7 ATP16 TOR1 LSM4 SSA4 MET12 ARC1 YPK3 ARE1 CIT3 HXK2 STE6 VPS30 MET13 CYC8 HXK1 FOL2 ATP1 CIT2 AMD1 NAB3 YLR179C MYO1 MDH3 CKA1
BUD2 YVC1 SCL1 CKA2 KSS1 RPS6B CYS4 EMI2 RPS6A CDC33 RLM1 FZO1 CKB1 VPS73 TOK1 HOG1 SOD1 YNR064C GLR1 ALT2 CTT1 TRX3 UBR2 YLR001C UBR1
HST2 MGM1 SSA2 TRX2 AIM14 ABF2 FIS1 ATS1 SDH2 COX2 FRE8 MRK1 OLI1 CIT1 IRC24 NPL3 SMK1 TFS1 TEP1 GSH1 SMP1 PCP1 ATG8 YJL070C TYE7
GLK1 FAT1 HMG2 LTP1 CTA1 SIR2 RAD50 CKB2 OGG1 GAT1 FRE5 ALD6 VVS1 MDH1 PEP4 RIM11 YRB1 PLC1 GTT2 ALD2 YCF1 ARE2 POR2 PHO85 SCH9
NMA111 RAD3 GLN1 ZWF1 ALD5 ALD3 GZF3 HST1 SSA1

Disease: arteriosclerosis
An artery disease that is characterized by a thickening and hardening of arterial walls in the arteries.
Identifier: DOID:2349
Synonyms: arterioscleroses; ARTERIOSCLEROSIS DISORDER; arteriosclerotic vascular disease
Parent terms: is a artery disease; is a Arterial Occlusive Diseases
Child terms with annotated genes: intracranial arteriosclerosis (19); arteriosclerotic cardiovascular disease (20); coronary artery disease (119); intermittent claudication (1)
